# chemical compound accumulation: increased (citronellol)

Organism: Saccharomyces cerevisiae S288C
Source: Saccharomyces Genome Database phenotype annotations

Genes whose perturbation gives this phenotype (2):
- ADH6 (NADP-dependent alcohol dehydrogenase): null, classical genetics PMID:33713103
- ADH4 (alcohol dehydrogenase ADH4): null, classical genetics PMID:33713103

Parent terms: is a chemical compound accumulation: increased
